regulation of chorionic trophoblast cell proliferation
Mus musculus, Gene Ontology annotations

Any process that modulates the frequency, rate or extent of chorionic trophoblast cell proliferation.

Identifier: GO:1901382
Parent terms: is a regulation of cell population proliferation
Regulates: regulates chorionic trophoblast cell proliferation
Child terms with annotated genes: negative regulation of chorionic trophoblast cell proliferation (2)
Aspect: biological process
Evidence codes: IEA electronic annotation; IMP mutant phenotype; ISO sequence orthology; ISS sequence or structural similarity

Genes annotated directly (2):
- Bok (BCL2-related ovarian killer): involved in, ISS; IEA; ISO
- Fzd5 (frizzled class receptor 5): acts upstream of or within, IMP (regulates chorionic trophoblast cell proliferation) PMID:23610556

Further genes annotated to more specific terms (2):
- Acvr1c (activin A receptor, type IC)
- Nodal (nodal growth differentiation factor)
